Organism: Homo sapiens
Source: BloodGen3 blood transcription modules
Method: co-expression across 16 blood transcriptome conditions

Genes (41):
LMO4, RPN1, SPG11, ARHGAP1, PPM1B, CDKN1B, PPP1R11, DCTN3, LSM14A, DAD1, SIAH1, RAC1, ARHGAP30, AHCYL1, PSMD4, MMGT1, ARHGEF2, ILK, AKNA, FOXJ2, ARHGAP4, TGFBR2, WAC, CWF19L1, KLF13,
HNRNPUL1, MRFAP1, ARF5, RASSF5, SF3B6, SEC24C, DBNL, ENO1, TRAPPC1, ANXA5, SNRK, PUM2, LMBRD1, RBM5, ARCN1, TINF2

Module: M15.18
Module aggregate: A32
